Gene list: DSN1
Species: Homo sapiens
Database: Harmonizome dataset Pathway Commons Protein-Protein Interactions
Description: DSN1, MIS12 kinetochore complex component. This gene encodes a kinetochore protein that functions as part of the minichromosome instability-12 centromere complex. The encoded protein is required for proper kinetochore assembly and progression through the cell cycle. Alternative splicing results in multiple transcript variants. [provided by RefSeq, Feb 2009] (NCBI Entrez Gene Database, 79980)
Link: http://www.ncbi.nlm.nih.gov/gene/79980
Set type: interacting protein
Association: protein-protein associations from low-throughput or high-throughput protein-protein interaction data
Measurement: association by data aggregation

Genes (175):
ACTL6A ZNF569 PMF1 SUV39H2 CALCOCO1 AKAP8 ANAPC4 ZNF264 SUV39H1 UBR5 PHKA2 RPL26L1 ZNF829 CBX3 AURKB ZNF649 GANAB RBBP4 TPM2 INCENP NSL1 TRIM5 HSF1 CNBP RPL26
ANAPC16 HSP90AA1 ASAH1 BCL7A BUB1 NIPBL EHMT2 ESPL1 NARF SGO1 ZNF45 KPNA2 BUB1B PRKCSH EHMT1 CDC16 WIZ ZNF462 CDCA8 PPP2CB ANAPC10 DDX5 TIMM50 CALU CDK1
CDC20 PCM1 CHAF1B ODF2L ZNF747 SNAP29 SNAPIN ADNP TTBK2 EPS15 ZNF324B ZNF195 AKAP8L ZNF688 HP ZNF324 CDC23 NPR1 SPC24 APP EPS15L1 MAD2L1 ZNF552 ZNF568 PRR14
SUZ12 MAU2 ZNF585A SMARCA4 HMMR HNRNPF ZNF518A NDC80 SGF29 HNF4A TRIM28 HNRNPU ANAPC13 ZNF724 HNRNPH1 SPC25 RPL5 SENP7 FGB CBX1 POGZ MIS12 AHDC1 KPNA3 PIK3R3
ZNF773 THAP11 PIBF1 MYPN STAG2 ZNF280D TF PPP2R5E KIFC1 LMNB1 CCNB2 CETN3 ANAPC7 SUGT1 ZFP1 RRBP1 SERPINA1 ZNF566 TRIM29 ZNF227 ANAPC2 LRIF1 ZNF8 RLF UBC
ANAPC5 TACC3 DDX17 BICD2 KIFC3 SKA2 ZFP82 CCN1 CHAMP1 ZNF460 SCAI SMARCA2 SUMO2 PIGR NUF2 EDEM3 ZNF483 KNL1 FGA CHAF1A ZNF274 ZNF689 HSF2 MAP7D3 CCNB1
PPP2CA XPNPEP3 CBX5 ZNF585B PDE4D KPNA4 ZNF625 APOA1 CDC27 OGT ZWINT AIMP2 BEGAIN IPO8 ZNF302 RBBP7 CDC26 ZMYM3 ANAPC1 RCN1 PPP2R5A ZNF620 IQGAP3 NRF1 ZNF764
